# vacuolar proton-transporting V-type ATPase, V1 domain

Organism: Candida dubliniensis CD36
Source: Gene Ontology annotations
Aspect: cellular component
Evidence codes: IEA electronic annotation

The V1 domain of a proton-transporting V-type ATPase found in the vacuolar membrane.

Genes annotated directly (1):
- VMA13 (H(+)-transporting V1 sector ATPase subunit H): part of, IEA

Identifier: GO:0000221
Synonyms: vacuolar hydrogen ion-transporting ATPase V1 domain
Parent terms: is a proton-transporting V-type ATPase, V1 domain; part of vacuolar proton-transporting V-type ATPase complex
